Phenotype: Camptodactyly
Species: Homo sapiens
Database: Human Phenotype Ontology gene annotations
Description: The distal interphalangeal joint and/or the proximal interphalangeal joint of the fingers or toes cannot be extended to 180 degrees by either active or passive extension.
Identifier: HP:0012385
Synonyms: Permanent flexion of the finger or toe
Parent terms: is a Flexion contracture of digit
Child terms with annotated genes: Camptodactyly of toe (17); Camptodactyly of finger (214)

Genes with this phenotype in their diseases (187):
- CHD7: Normosmic congenital hypogonadotropic hypogonadism (ORPHA:432, occasional)
- GLDN: lethal congenital contracture syndrome 11 (OMIM:617194, 1/6)
- CHRNG (cholinergic receptor nicotinic gamma subunit): autosomal recessive multiple pterygium syndrome (OMIM:265000, 3/3)
- FGFR3 (fibroblast growth factor receptor 3): camptodactyly-tall stature-scoliosis-hearing loss syndrome (OMIM:610474, 20/22)
- RAB3GAP1: Martsolf Syndrome 2 (OMIM:619420, 1/1)
- INPP4A: neurodevelopmental disorder with growth impairment, quadriparesis, and poor or absent speech (OMIM:621354, 1/1)
- WDR73 (WD repeat domain 73): Galloway-Mowat syndrome 1 (OMIM:251300)
- EZH2: Weaver syndrome (OMIM:277590, 3/3)
- SGSM3: autosomal recessive intellectual developmental disorder 84 (OMIM:620401, 2/2)
- ATP6V1A: autosomal recessive cutis laxa type 2D (OMIM:617403, 1/1)
- CCBE1: Hennekam lymphangiectasia-lymphedema syndrome 1 (OMIM:235510)
- WIPI2: intellectual developmental disorder with short stature and variable skeletal anomalies (OMIM:618453)
- LMNA: mandibuloacral dysplasia with type A lipodystrophy (OMIM:248370, 1/1)
- SLC29A3: H syndrome (OMIM:602782, 2/10); H syndrome (ORPHA:168569, frequent)
- MYO9A: myasthenic syndrome, congenital, 24, presynaptic (OMIM:618198, 1/1)
- LBR: regressive spondylometaphyseal dysplasia (OMIM:618019, 1/1)
- PIEZO2 (piezo type mechanosensitive ion channel component 2): Marden-Walker syndrome (OMIM:248700); arthrogryposis, distal, with impaired proprioception and touch (OMIM:617146, 6/10)
- CCDC32: cardiofacioneurodevelopmental syndrome (OMIM:619123, 1/2)
- B9D2: Meckel syndrome, type 10 (OMIM:614175, 1/1)
- TBC1D32: orofaciodigital syndrome IX (OMIM:258865)
- SNX14 (sorting nexin 14): Intellectual disability-coarse face-macrocephaly-cerebellar hypotrophy syndrome (ORPHA:397709, occasional); autosomal recessive spinocerebellar ataxia 20 (OMIM:616354, 6/7)
- SUPT7L: FISCHER-ZIRNSAK PROGEROID SYNDROME (OMIM:621130, 1/1)
- NSMF: Normosmic congenital hypogonadotropic hypogonadism (ORPHA:432, occasional)
- MSL3: Basilicata-Akhtar syndrome (OMIM:301032, 2/16)
- DPH1: Craniofacial dysplasia-short stature-ectodermal anomalies-intellectual disability syndrome (ORPHA:459061, frequent)
- FBN1: stiff skin syndrome (OMIM:184900, 8/8); Marfan syndrome (OMIM:154700, 19/53)
- ZNF469: Brittle cornea syndrome (ORPHA:90354, occasional)
- ALPK3: cardiomyopathy, familial hypertrophic 27 (OMIM:618052, 4/17)
- DPM1: congenital disorder of glycosylation type 1E (OMIM:608799); DPM1-CDG (ORPHA:79322, occasional)
- DVL3: autosomal dominant Robinow syndrome 3 (OMIM:616894, 1/4)
- ATPAF2: mitochondrial complex V (ATP synthase) deficiency, nuclear type 1 (OMIM:604273, 1/1)
- SCARF2: Van den Ende-Gupta syndrome (ORPHA:2460, very frequent); van den Ende-Gupta syndrome (OMIM:600920, 6/6)
- PIGL: CHIME syndrome (OMIM:280000)
- BHLHA9 (basic helix-loop-helix family member a9): Camptosynpolydactyly, complex (OMIM:607539, 1/1)
- KRT1: Epidermolytic palmoplantar keratoderma (ORPHA:2199, occasional)
- PRDM5: Brittle cornea syndrome (ORPHA:90354, occasional)
- ATAD1: hyperekplexia 4 (OMIM:618011)
- RTL1: Kagami-Ogata syndrome due to paternal uniparental disomy of chromosome 14 (ORPHA:96334, occasional); Kagami-Ogata syndrome due to maternal 14q32.2 microdeletion (ORPHA:254528, occasional)
- CNTN1: Compton-North congenital myopathy (OMIM:612540)
- EMX2: Normosmic congenital hypogonadotropic hypogonadism (ORPHA:432, occasional)
- NKAP: intellectual developmental disorder, X-linked, syndromic, Hackmann-Di Donato type (OMIM:301039, 4/10)
- KRT9: Epidermolytic palmoplantar keratoderma (ORPHA:2199, occasional)
- FAT4: Hennekam lymphangiectasia-lymphedema syndrome 2 (OMIM:616006, 5/8); Cerebrofacioarticular syndrome (ORPHA:314679, very frequent)
- ECEL1: distal arthrogryposis type 5D (OMIM:615065)
- LGI4: arthrogryposis multiplex congenita 1, neurogenic, with myelin defect (OMIM:617468, 5/5)
- NXN: robinow syndrome, autosomal recessive 2 (OMIM:618529, 2/3)
- DCHS1: van Maldergem syndrome 1 (OMIM:601390, 4/4); Cerebrofacioarticular syndrome (ORPHA:314679, very frequent)
- FBN2: congenital contractural arachnodactyly (OMIM:121050, 86/110)
- ZC4H2: Wieacker-Wolff syndrome (OMIM:314580)
- THOC6: THOC6-related developmental delay-microcephaly-facial dysmorphism syndrome (ORPHA:363444, occasional)
- COG1: COG1-congenital disorder of glycosylation (OMIM:611209, 1/2)
- ATP6V1E1 (ATPase H+ transporting V1 subunit E1): autosomal recessive cutis laxa type 2C (OMIM:617402, 1/2)
- TNNC2: congenital myopathy 15 (OMIM:620161, 1/4)
- H1-4: Rahman syndrome (OMIM:617537, 1/5)
- NHLH2 (nescient helix-loop-helix 2): Normosmic congenital hypogonadotropic hypogonadism (ORPHA:432, occasional)
- ZIC2: holoprosencephaly 5 (OMIM:609637, 1/1)
- GNRH1: Normosmic congenital hypogonadotropic hypogonadism (ORPHA:432, occasional)
- FILIP1: neuromuscular disorder, congenital, with dysmorphic facies (OMIM:620775, 5/5)
- FGD1: Aarskog-Scott syndrome, X-linked (OMIM:305400, 5/11)
- GPC4: Keipert syndrome (OMIM:301026, 3/9)
- TGFBR2: Loeys-Dietz syndrome 2 (OMIM:610168, 9/14)
- GNPTAB: mucolipidosis type II (OMIM:252500, 1/7)
- NIPBL: Cornelia de Lange syndrome 1 (OMIM:122470, 1/11)
- TGDS: Catel-Manzke syndrome (OMIM:616145)
- AMER1: osteopathia striata with cranial sclerosis (OMIM:300373)
- ALG8: ALG8-congenital disorder of glycosylation (OMIM:608104, 1/3); ALG8-CDG (ORPHA:79325, occasional)
- CCDC22: Ritscher-Schinzel syndrome 2 (OMIM:300963, 2/2)
- ABL1: congenital heart defects and skeletal malformations syndrome (OMIM:617602)
- TBX15: pelviscapular dysplasia (OMIM:260660)
- GNRHR: Normosmic congenital hypogonadotropic hypogonadism (ORPHA:432, occasional)
- GORAB: geroderma osteodysplasticum (OMIM:231070)
- PROK2: Normosmic congenital hypogonadotropic hypogonadism (ORPHA:432, occasional)
- STAC3: Native American myopathy (ORPHA:168572, very rare)
- ITCH: syndromic multisystem autoimmune disease due to ITCH deficiency (OMIM:613385, 11/11); Syndromic multisystem autoimmune disease due to Itch deficiency (ORPHA:228426, occasional)
- ORC1: Meier-Gorlin syndrome 1 (OMIM:224690)
- PQBP1: Renpenning syndrome (OMIM:309500)
- OSGEP: Galloway-Mowat syndrome 3 (OMIM:617729)
- NUP88: fetal akinesia deformation sequence 4 (OMIM:618393, 3/5)
- KLHL7: PERCHING syndrome (OMIM:617055, 5/5)
- ORC4: Meier-Gorlin syndrome 2 (OMIM:613800)
- SF3B4: Nager acrofacial dysostosis (OMIM:154400, 1/1)
- DSE: Ehlers-Danlos syndrome, musculocontractural type 2 (OMIM:615539)
- NAA10 (N-alpha-acetyltransferase 10, NatA catalytic subunit): microphthalmia, syndromic 1 (OMIM:309800)
- SMAD4: Myhre syndrome (OMIM:139210)
- DYM: Dyggve-Melchior-Clausen disease (OMIM:223800)
- PEX5: peroxisome biogenesis disorder 2A (Zellweger) (OMIM:214110)
- RIC1: Catifa syndrome (OMIM:618761, 1/8)
- ROR2: autosomal recessive Robinow syndrome (OMIM:268310, 4/21); brachydactyly type B1 (OMIM:113000)
- MAP3K7: frontometaphyseal dysplasia 2 (OMIM:617137)
- NALCN: Congenital limbs-face contractures-hypotonia-developmental delay syndrome (ORPHA:562528, very frequent); congenital contractures of the limbs and face, hypotonia, and developmental delay (OMIM:616266, 14/14)
- IL6ST: Stuve-Wiedemann syndrome 2 (OMIM:619751, 2/6)
- MAF: Aymé-Gripp syndrome (ORPHA:1272, frequent); Ayme-Gripp syndrome (OMIM:601088, occasional)
- CACNA1C: neurodevelopmental disorder with hypotonia, language delay, and skeletal defects with or without seizures (OMIM:620029, 1/1)
- FGF17 (fibroblast growth factor 17): Normosmic congenital hypogonadotropic hypogonadism (ORPHA:432, occasional)
- CDH3 (cadherin 3): EEM syndrome (OMIM:225280)
- TOP2B: B-cell immunodeficiency, distal limb anomalies, and urogenital malformations (OMIM:609296, 1/1)
- GJA8 (gap junction protein alpha 8): chromosome 1q21.1 deletion syndrome (OMIM:612474, 1/21)
- DUSP6: Normosmic congenital hypogonadotropic hypogonadism (ORPHA:432, occasional)
- SMC1A: developmental and epileptic encephalopathy, 85, with or without midline brain defects (OMIM:301044, 1/1)
- FLNA: Melnick-Needles syndrome (OMIM:309350, 1/1); Terminal osseous dysplasia-pigmentary defects syndrome (ORPHA:88630, occasional)
- ARX: Partington syndrome (OMIM:309510, 3/46)
- ERCC6: cerebrooculofacioskeletal syndrome 1 (OMIM:214150)
- ALX3: frontorhiny (OMIM:136760)
- BCOR: microphthalmia, syndromic 1 (OMIM:309800)
- DLK1: Kagami-Ogata syndrome due to paternal uniparental disomy of chromosome 14 (ORPHA:96334, occasional); Kagami-Ogata syndrome due to maternal 14q32.2 microdeletion (ORPHA:254528, occasional)
- COG8: COG8-congenital disorder of glycosylation (OMIM:611182, 1/4)
- LIFR: Stüve-Wiedemann syndrome 1 (OMIM:601559, 6/6)
- FLVCR1: Posterior column ataxia-retinitis pigmentosa syndrome (ORPHA:88628, occasional); posterior column ataxia-retinitis pigmentosa syndrome (OMIM:609033, 1/14)
- DVL1 (dishevelled segment polarity protein 1): autosomal dominant Robinow syndrome 2 (OMIM:616331, 4/12)
- TPM2: arthrogryposis, distal, type 1A (OMIM:108120, 6/15)
- MED16: Guillouet-Gordon syndrome (OMIM:621220, 2/2)
- SUZ12: Imagawa-Matsumoto syndrome (OMIM:618786)
- SMAD3 (SMAD family member 3): aneurysm-osteoarthritis syndrome (OMIM:613795, 13/106)
- TWIST2: ablepharon macrostomia syndrome (OMIM:200110, 4/10)
- MYBPC1: arthrogryposis, distal, type 1B (OMIM:614335)
- SLC26A2: Atelosteogenesis type II (ORPHA:56304, frequent)
- GLUL (glutamate-ammonia ligase): congenital brain dysgenesis due to glutamine synthetase deficiency (OMIM:610015, 1/2)
- MAFB: Duane retraction syndrome (ORPHA:233, occasional)
- EPB41L1: intellectual disability, autosomal dominant 11 (OMIM:614257, 4/11)
- FGFR1: Normosmic congenital hypogonadotropic hypogonadism (ORPHA:432, occasional)
- DRG1: Tan-Almurshedi syndrome (OMIM:620641, 4/4)
- PTBP1: STAD syndrome (OMIM:621495, 1/23)
- PHGDH: Neu-Laxova syndrome 1 (OMIM:256520)
- MED13L: Developmental delay-facial dysmorphism syndrome due to MED13L deficiency (ORPHA:369891, occasional)
- RNU5B-1: neurodevelopmental disorder with seizures and joint laxity (OMIM:621302, 2/8)
- TBCB: neurodevelopmental disorder with behavioral abnormalities and childhood-onset spastic paraplegia (OMIM:621382, 2/2)
- COL3A1: polymicrogyria with or without vascular-type Ehlers-Danlos syndrome (OMIM:618343)
- DPH2: Craniofacial dysplasia-short stature-ectodermal anomalies-intellectual disability syndrome (ORPHA:459061, frequent)
- WDR83OS (WD repeat domain 83 opposite strand): neurodevelopmental disorder with variable familial hypercholanemia (OMIM:621016, 1/1)
- HUWE1: intellectual developmental disorder, X-linked, syndromic, Turner type (OMIM:309590)
- PROKR2 (prokineticin receptor 2): Normosmic congenital hypogonadotropic hypogonadism (ORPHA:432, occasional)
- SATB2: chromosome 2q32-q33 deletion syndrome (OMIM:612313)
- MED12: FG syndrome 1 (OMIM:305450)
- TOR1A: arthrogryposis multiplex congenita 5 (OMIM:618947, 1/1)
- PEX2: peroxisome biogenesis disorder 5A (Zellweger) (OMIM:614866)
- EXOSC5: cerebellar ataxia, brain abnormalities, and cardiac conduction defects (OMIM:619576, 1/2)
- KIF15: 21q22.11q22.12 microdeletion syndrome (ORPHA:261323, frequent)
- KISS1R: Normosmic congenital hypogonadotropic hypogonadism (ORPHA:432, occasional)
- CDK13: congenital heart defects, dysmorphic facial features, and intellectual developmental disorder (OMIM:617360, 2/7)
- FHL1: Uruguay faciocardiomusculoskeletal syndrome (OMIM:300280, 3/3)
- BLTP1: Alkuraya-Kucinskas syndrome (OMIM:617822)
- RPL10: X-linked microcephaly-growth retardation-prognathism-cryptorchidism syndrome (ORPHA:435938, frequent)
- CTCF: CTCF-related neurodevelopmental disorder (OMIM:615502, 2/46)
- TACR3: Normosmic congenital hypogonadotropic hypogonadism (ORPHA:432, occasional)
- DPAGT1: DPAGT1-CDG (ORPHA:86309, occasional)
- ZEB2: Mowat-Wilson syndrome due to a ZEB2 point mutation (ORPHA:261552, occasional); Mowat-Wilson syndrome due to monosomy 2q22 (ORPHA:261537, occasional)
- CHN1: Duane retraction syndrome (ORPHA:233, occasional)
- WDR11: Normosmic congenital hypogonadotropic hypogonadism (ORPHA:432, occasional)
- SKI: Shprintzen-Goldberg syndrome (OMIM:182212, 24/37)
- TNNT3: arthrogryposis, distal, type 2B2 (OMIM:618435)
- SH3PXD2B: Frank-Ter Haar syndrome (OMIM:249420, 10/18)
- TGFBR1: Loeys-Dietz syndrome 1 (OMIM:609192, 12/36)
- FIBP: Tall stature-intellectual disability-renal anomalies syndrome (ORPHA:500095, frequent)
- MET: arthrogryposis, distal, IIa 11 (OMIM:620019, 12/12)
- SETBP1: Schinzel-Giedion syndrome (ORPHA:798, very rare)
- SPART: Troyer syndrome (OMIM:275900)
- NUP188: sandestig-stefanova syndrome (OMIM:618804, 2/2)
- CRLF1 (cytokine receptor like factor 1): Cold-induced sweating syndrome 1 (OMIM:272430)
- NEK9: ARTHROGRYPOSIS, PERTHES DISEASE, AND UPWARD GAZE PALSY (OMIM:614262, 2/3)
- EED: Cohen-Gibson syndrome (OMIM:617561, 1/1)
- CCN6: Progressive pseudorheumatoid dysplasia (ORPHA:1159, frequent)
- KRT16: Epidermolytic palmoplantar keratoderma (ORPHA:2199, occasional)
- MEGF8: MEGF8-related Carpenter syndrome (OMIM:614976, 2/5)
- MEG3: Kagami-Ogata syndrome due to paternal uniparental disomy of chromosome 14 (ORPHA:96334, occasional); Kagami-Ogata syndrome due to maternal 14q32.2 microdeletion (ORPHA:254528, occasional)
- PIGA: multiple congenital anomalies-hypotonia-seizures syndrome 2 (OMIM:300868, 1/1)
- BGN: Meester-Loeys syndrome (OMIM:300989)
- SPRY4: Normosmic congenital hypogonadotropic hypogonadism (ORPHA:432, occasional)
- POR: Congenital adrenal hyperplasia due to cytochrome P450 oxidoreductase deficiency (ORPHA:95699, occasional); Antley-Bixler syndrome with genital anomalies and disordered steroidogenesis (OMIM:201750); Antley-Bixler syndrome without genital anomalies or disordered steroidogenesis (OMIM:207410)
- FGFR2 (fibroblast growth factor receptor 2): Antley-Bixler syndrome without genital anomalies or disordered steroidogenesis (OMIM:207410)
- FGF8: Normosmic congenital hypogonadotropic hypogonadism (ORPHA:432, occasional)
- COL11A1: fibrochondrogenesis 1 (OMIM:228520)
- ALG12: ALG12-CDG (ORPHA:79324, occasional)
- KISS1: Normosmic congenital hypogonadotropic hypogonadism (ORPHA:432, occasional)
- SMS: X-linked intellectual disability, Snyder type (ORPHA:3063, very rare)
- ASXL1: Bohring-Opitz syndrome (OMIM:605039)
- SALL4: Duane retraction syndrome (ORPHA:233, occasional)
- GJA5: chromosome 1q21.1 deletion syndrome (OMIM:612474, 1/21)
- HOXD13: brachydactyly-syndactyly syndrome (OMIM:610713)
- MYH3 (myosin heavy chain 3): distal arthrogryposis type 2B3 (OMIM:618436, 3/3); contractures, pterygia, and spondylocarpotarsal fusion syndrome 1A (OMIM:178110, 9/9); Freeman-Sheldon syndrome (OMIM:193700, 2/2)
- MAGEL2: Schaaf-Yang syndrome (OMIM:615547, 2/4)
- TP63: limb-mammary syndrome (OMIM:603543)
- TAC3: Normosmic congenital hypogonadotropic hypogonadism (ORPHA:432, occasional)
- TCTN3: Joubert syndrome 18 (OMIM:614815, 1/8)
- CDC42: Takenouchi-Kosaki syndrome (OMIM:616737, 2/2); Takenouchi-Kosaki syndrome (ORPHA:487796, occasional)
- RAB23: RAB23-related Carpenter syndrome (OMIM:201000)
- LMBRD2: developmental delay with variable neurologic and brain abnormalities (OMIM:619694, 1/10)
- HS6ST1: Normosmic congenital hypogonadotropic hypogonadism (ORPHA:432, occasional)

Genes in whose patients this phenotype was looked for and not seen (5):
- DST : congenital myopathy 29 (OMIM:621510, 0/11)
- EMILIN1 (elastin microfibril interfacer 1): arterial tortuosity-bone fragility syndrome (OMIM:620908, 0/6)
- FEM1B : neurodevelopmental disorder with behavioral, ear, and skeletal abnormalities (OMIM:621263, 0/4)
- PDGFRB (platelet derived growth factor receptor beta): ocular pterygium-digital keloid dysplasia syndrome (OMIM:621091, 0/3)
- SMAD2 : Loeys-Dietz syndrome 6 (OMIM:619656, 0/4)

Further genes annotated to more specific terms (160):
ACTG2, ADAMTS15, ADAMTS3, ADAMTSL2, ADAT3, ALX1, ANTXR2, APC2, ARID1B, ARPC4, ASXL3, BCL11A, BCR, CANT1, CAPN3, CASZ1, CDC45, CDC6, CDT1, CHST3, CLCF1, COG5, COL11A2, COL12A1, COL17A1,
COL1A1, COL6A1, COL6A2, COL6A3, CRKL, CSGALNACT1, CUL4B, DHODH, DLL3, DOK7, DSP, DST, EFNB1, EMG1, ERCC1, ERCC2, ERCC5, ERI1, FBXO11, FBXO22, FBXO28, FEM1B, FERMT1, FKTN, FZD2,
GABRD, GDF5, GJA1, GLI3, GMNN, GNPNAT1, GON7, GPC3, GPKOW, GTPBP2, H4C9, HES7, HINT1, HSPG2, IDUA, IGHMBP2, IPO8, JUP, KAT6B, KCNAB2, KCNK9, KDM5B, KDM5C, KIF21A, L1CAM,
LAGE3, LAMB3, LFNG, LMBR1, LUZP1, MAPK1, MBTPS2, MED25, MEGF10, MESP2, MKS1, MMP2, MMP23B, MORC2, MUSK, MYL11, MYOD1, NEDD4L, NLRP3, NOD2, NOG, NR4A2, NSD1, NUP107, NUP133,
OCRL, ORC6, PAX3, PDPN, PEX1, PEX6, PHF6, PLOD3, POLR3A, POLR3GL, PPP2R5D, PRDM16, PRG4, PRKCZ, PSMB8, RAPSN, REL, RERE, RIPPLY2, RTTN, SCN4A, SHH, SLC18A3, SLC35A2, SLC35A3,
SLC39A13, SMAD2, SMARCAD1, SMG9, SMOC1, SPEN, TBC1D2B, TBR1, TBX2, TBX3, TBX6, TDO2, TGFB2, TGFB3, TLK2, TMEM70, TNNI2, TOR1AIP1, TP53RK, TPRKB, TRPS1, TRPV4, TUBA1A, TUBB3, UBE4B,
UPF3B, WDR4, WNT5A, WSB2, XPO1, XYLT1, YRDC, ZDHHC9, ZMPSTE24, ZNF407
